Organism: Homo sapiens
Source: miEAA, miRWalk GO mature

microRNAs (20):
hsa-miR-103a-3p, hsa-miR-106b-5p, hsa-miR-124-3p, hsa-miR-141-3p, hsa-miR-142-3p, hsa-miR-146a-5p, hsa-miR-16-5p, hsa-miR-182-5p, hsa-miR-183-5p, hsa-miR-192-5p, hsa-miR-193b-3p, hsa-miR-21-5p, hsa-miR-215-5p, hsa-miR-221-3p, hsa-miR-26b-5p, hsa-miR-320a-3p, hsa-miR-335-5p, hsa-miR-375-3p, hsa-miR-494-3p, hsa-miR-98-5p

microRNA set: GO0000982 rna polymerase ii core promoter proximal region sequence specific dna binding transcription factor activity
